# hnf1bb

Organism: Danio rerio
Source: FishEnrichr library GO Biological Process 2018
Set type: genes annotated to a Gene Ontology biological process

Genes (53):
- znf296 (zinc finger protein 296)
- thraa (thyroid hormone receptor alpha a)
- ikzf2 (IKAROS family zinc finger 2)
- sox4b (SRY-box transcription factor 4b)
- kat7a (lysine acetyltransferase 7a)
- etv7 (ETS variant transcription factor 7)
- hjv (hemojuvelin BMP co-receptor)
- fev (FEV transcription factor, ETS family member)
- ascl1b (achaete-scute family bHLH transcription factor 1b)
- mta1 (metastasis associated 1)
- asxl2 (ASXL transcriptional regulator 2)
- tfap2e (transcription factor AP-2 epsilon)
- ikzf1 (IKAROS family zinc finger 1 (Ikaros))
- hnf1ba (HNF1 homeobox Ba)
- elf3 (E74 like ETS transcription factor 3)
- gal (galanin and GMAP prepropeptide)
- tfap2a (transcription factor AP-2 alpha)
- elf1 (E74 like ETS transcription factor 1)
- fli1rs (Fli-1 proto-oncogene, ETS transcription factor-related sequence)
- etv1 (ETS variant transcription factor 1)
- taf7 (TAF7 RNA polymerase II, TATA box binding protein (TBP)-associated factor)
- sox4a (SRY-box transcription factor 4a)
- hoxb2a (homeobox B2a)
- rnf2 (ring finger protein 2)
- fli1 (Fli-1 proto-oncogene, ETS transcription factor)
- nrip1b (nuclear receptor interacting protein 1b)
- rbpja (recombination signal binding protein for immunoglobulin kappa J region a)
- nrip1a (nuclear receptor interacting protein 1a)
- taf1 (TAF1 RNA polymerase II, TATA box binding protein (TBP)-associated factor)
- kat7b (lysine acetyltransferase 7b)
- asxl1 (ASXL transcriptional regulator 1)
- tfap2d (transcription factor AP-2 delta (activating enhancer binding protein 2 delta))
- supt5h (SPT5 homolog, DSIF elongation factor subunit)
- ikzf5 (IKAROS family zinc finger 5)
- ldb2a (LIM domain binding 2a)
- etv4 (ETS variant transcription factor 4)
- hoxa13a (homeobox A13a)
- hoxa13b (homeobox A13b)
- uhrf1 (ubiquitin-like with PHD and ring finger domains 1)
- ascl1a (achaete-scute family bHLH transcription factor 1a)
- scube1 (signal peptide, CUB domain, EGF-like 1)
- taf9 (TAF9 RNA polymerase II, TATA box binding protein (TBP)-associated factor)
- rbpjb (recombination signal binding protein for immunoglobulin kappa J region b)
- mta2 (metastasis associated 1 family, member 2)
- rnf4 (ring finger protein 4)
- sox32 (SRY-box transcription factor 32)
- etsrp (ETS1-related protein)
- ldb2b (LIM domain binding 2b)
- tfap2c (transcription factor AP-2 gamma (activating enhancer binding protein 2 gamma))
- tfap2b (transcription factor AP-2 beta)
- thrab (thyroid hormone receptor alpha b)
- mta3 (metastasis associated 1 family, member 3)
- si:ch211-165g14
